Gene set: RBPJ
Species: Homo sapiens
Database: Enrichr library BioPlex 2017
Set type: proteins that physically interact with the named protein or belong to its complex
Resource: http://bioplex.hms.harvard.edu/

Genes (13):
- WDR70 (WD repeat domain 70)
- NOTCH1 (notch receptor 1)
- DCAF16 (DDB1 and CUL4 associated factor 16)
- ZNF589 (zinc finger protein 589)
- FBXO42 (F-box protein 42)
- USP7 (ubiquitin specific peptidase 7)
- SPEN (spen family transcriptional repressor)
- NOTCH2 (notch receptor 2)
- CAMK2D (calcium/calmodulin dependent protein kinase II delta)
- ZNF268 (zinc finger protein 268)
- MAML1 (mastermind like transcriptional coactivator 1)
- NOTCH3 (notch receptor 3)
- NSMF (NMDA receptor synaptonuclear signaling and neuronal migration factor)
